Organism: Homo sapiens
Source: Harmonizome dataset Pathway Commons Protein-Protein Interactions
Set type: interacting protein
Association: protein-protein associations from low-throughput or high-throughput protein-protein interaction data
Measurement: association by data aggregation

Genes (5):
- APP (amyloid beta precursor protein)
- NFIC (nuclear factor I C)
- TPD52 (tumor protein D52)
- TPD52L1 (TPD52 like 1)
- TPD52L2 (TPD52 like 2)

Set: TPD52L3
tumor protein D52-like 3. This gene encodes a member of the tumor protein D52-like family of proteins. These proteins are characterized by an N-terminal coiled-coil motif that is used to form homo- and heteromeric complexes with other tumor protein D52-like proteins. The encoded protein may play a role in spermatogenesis. Alternative splicing results in multiple transcript variants. [provided by RefSeq, Oct 2009] (NCBI Entrez Gene Database, 89882)
Link: http://www.ncbi.nlm.nih.gov/gene/89882
